Organism: Mus musculus
Source: miEAA, miRBase Seed family mature

microRNAs (1):
- mmu-miR-666-5p

microRNA set: GCGGGCA
